# Polyneuropathy

Organism: Homo sapiens
Source: Harmonizome dataset DisGeNET Gene-Disease Associations
Set type: disease
Association: gene-disease associations curated from genetic association studies
Measurement: genetic association by data aggregation from genome-wide association and other genetic association studies

Genes (156):
ABCD1, ABHD12, ACE, ADH1B, AGT, AIFM1, ALAD, ALB, ALDH2, AMPH, APOA1, ARL6IP1, ARSA, ATP13A2, ATXN3, B2M, B3GAT1, BAG3, BIVM-ERCC5, BSCL2, CAT, CD55, CD59, CD68, CLU,
COMT, COQ7, CRBN, CRYAB, CWC22, CYP7B1, DARS2, DCLRE1B, DEGS1, DGUOK, DHH, DMXL2, DNAJA3, DPYSL5, DRP2, EDNRB, EMP1, EPO, ERCC5, ERCC6, ERCC8, FANCC, FAP, FCGR2A, FCGR3A,
FGD4, FUCA1, GCLC, GDAP1, GJB1, GNB3, GPX1, GRM1, GSN, GSTP1, HADHB, HLA-DQA1, HLA-DQB1, HLA-DRB1, HSPB2, HTR2C, HYCC1, IGHMBP2, IL1B, IL6, JPH1, KARS1, KIF1B, KRT20, LDB3,
LMNA, MAD2L1BP, MAG, MAPK3, MFN2, MME, MMP14, MMP2, MPV17, MPZ, MS4A1, MT-ATP6, MT-CO3, MT-CYB, MT-ND1, MT-ND2, MT-ND4, MT-ND4L, MT-ND5, MT-ND6, MTRFR, MYD88, MYOT, NAA50, NAGS,
NCAM1, NEO1, NF2, NGLY1, NMNAT2, NRSN1, NTNG2, OPA1, PARK7, PDK3, PDXK, PDYN, PEX11B, PEX12, PEX7, PHEX, PIK3R5, PMM2, PMP22, PNKP, PNP, PNPLA6, POLG, POMC, POSTN,
PRNP, PRPS1, PSAP, PTPN13, REEP1, RPIA, S100B, SACS, SBF1, SCARB2, SCO2, SCP2, SEPTIN9, SERPINA7, SETX, SH3TC2, SLC12A6, SLC25A19, SLC5A5, SMN1, SNAP29, SOD1, SOX1, SPG11, SPP1,
SURF1, TBC1D24, TKT, TRIM21, TTR, VEGFA

Link: https://www.disgenet.org/browser/0/1/0/C0152025
